Organism: Bos taurus
Source: Gene Ontology annotations
Aspect: biological process
Evidence codes: IEA electronic annotation; ISS sequence or structural similarity

Genes annotated directly (1):
- FGF2 (fibroblast growth factor 2): involved in, IEA; ISS

GO term: positive regulation of lens fiber cell differentiation
Any process that activates or increases the frequency, rate or extent of lens fiber cell differentiation.
Identifier: GO:1902748
Synonyms: positive regulation of lens fibre cell differentiation; up regulation of lens fiber cell differentiation; up regulation of lens fibre cell differentiation; up-regulation of lens fiber cell differentiation; up-regulation of lens fibre cell differentiation; upregulation of lens fiber cell differentiation
Parent terms: is a positive regulation of epithelial cell differentiation; is a positive regulation of multicellular organismal process; is a regulation of lens fiber cell differentiation
Regulates: positively regulates lens fiber cell differentiation
